Organism: Homo sapiens
Source: miEAA, GO Annotations indirect mature

microRNAs (17):
hsa-miR-6515-3p hsa-miR-4469 hsa-miR-7111-3p hsa-miR-6749-3p hsa-miR-6780a-3p hsa-miR-6881-3p hsa-miR-6769b-3p hsa-miR-489-3p hsa-miR-1236-3p hsa-miR-642a-5p hsa-miR-6887-3p hsa-miR-3183 hsa-miR-5195-5p hsa-miR-5193 hsa-miR-4667-3p hsa-miR-2276-5p hsa-miR-4723-3p

microRNA set: growth plate cartilage axis specification (GO:0003421)
